Curated Gene Ontology annotations of one organism (part 1 of 2)
Evidence codes: EXP inferred from experiment; ISS sequence or structural similarity

PML body (cellular component, GO:0016605)
- SUMO1 (Small ubiquitin-related modifier 1): located in, ISS

bicellular tight junction (cellular component, GO:0005923)
- ACTN1 (F-actin cross-linking protein): located in, ISS

blood microparticle (cellular component, GO:0072562)
- TGFB1 (Transforming growth factor beta): located in, ISS

caveola (cellular component, GO:0005901)
- LIPE (Hormone-sensitive lipase): located in, ISS PMID:17026959

cell body (cellular component, GO:0044297)
- ACTA2 (Actin alpha 2, smooth muscle): located in, ISS (part of mesenchymal stem cell)
- ACTG2 (Actin gamma 2, smooth muscle): located in, ISS (part of mesenchymal stem cell)
- ACTC1 (Actin alpha cardiac muscle 1): located in, ISS (part of mesenchymal stem cell)
- ACTA1 (Actin, alpha skeletal muscle): located in, ISS (part of mesenchymal stem cell)

cell leading edge (cellular component, GO:0031252)
- ACTN1: located in, ISS

cell surface (cellular component, GO:0009986)
- TGFB1: located in, ISS

cell-cell contact zone (cellular component, GO:0044291)
- FLCN (Folliculin): colocalizes with, ISS

chromatin (cellular component, GO:0000785)
- HMGB2 (High mobility group protein B2): located in, ISS

cis-Golgi network (cellular component, GO:0005801)
- ANGEL1 (RNA 2',3'-cyclic phosphatase ANGEL1): located in, ISS

cytoplasm (cellular component, GO:0005737)
- ACTA2: located in, ISS (part of mesenchymal stem cell)
- HSPA5 (Endoplasmic reticulum chaperone BiP): located in, ISS
- FNIP1 (UDENN FNIP1/2-type domain-containing protein): located in, ISS
- EIF4E (Eukaryotic translation initiation factor 4E): located in, ISS
- FABP4 (Fatty acid-binding protein, adipocyte): located in, ISS
- TFE3 (BHLH domain-containing protein): located in, ISS
- ACTG2: located in, ISS (part of mesenchymal stem cell)
- FLCN: located in, ISS
- SUMO1: located in, EXP PMID:16955077
- HMGB2: located in, ISS
- TGFB1: located in, ISS
- LIPE: located in, ISS PMID:17026959
- ACTC1: located in, ISS (part of mesenchymal stem cell)
- FOXO1 (Forkhead box protein O1): located in, ISS
- I3M249 (Histidine kinase/HSP90-like ATPase domain-containing protein): located in, ISS
- Hsp90aa1 (Histidine kinase/HSP90-like ATPase domain-containing protein): located in, ISS
- ACTA1: located in, ISS (part of mesenchymal stem cell)
- EIF4G1 (Eukaryotic translation initiation factor 4 gamma 1): located in, ISS
- LOC101975245 (Histidine kinase/HSP90-like ATPase domain-containing protein): located in, ISS
- UBE2I (SUMO-conjugating enzyme UBC9): located in, ISS
- FNIP2 (UDENN FNIP1/2-type domain-containing protein): located in, ISS
- EIF2S1 (Eukaryotic translation initiation factor 2 subunit 1): located in, ISS

cytoskeleton (cellular component, GO:0005856)
- ACTB (Actin, cytoplasmic 1): located in, ISS

cytosol (cellular component, GO:0005829)
- HSPA5: located in, ISS
- ANGEL1: located in, ISS
- Eif4ebp1 (Eukaryotic translation initiation factor 4E binding protein 1): located in, ISS
- LIPE: located in, ISS
- FOXO1: located in, ISS PMID:22510882
- RIPK3 (Receptor-interacting serine/threonine-protein kinase 3): located in, ISS

dense body (cellular component, GO:0097433)
- ACTB: located in, ISS
- ACTN1: located in, ISS

endoplasmic reticulum (cellular component, GO:0005783)
- ANGEL1: located in, ISS

endoplasmic reticulum lumen (cellular component, GO:0005788)
- HSPA5: located in, ISS

endoplasmic reticulum membrane (cellular component, GO:0005789)
- CANX (Calnexin): located in, ISS

extracellular matrix (cellular component, GO:0031012)
- TGFB2 (Transforming growth factor beta): located in, ISS
- TGFB3 (Transforming growth factor beta): located in, ISS

extracellular region (cellular component, GO:0005576)
- APOA1 (Apolipoprotein A-I): located in, ISS
- IGFBP1 (Insulin-like growth factor-binding protein 1): located in, ISS
- IBSP (Integrin-binding sialoprotein): located in, ISS
- TGFB2: located in, ISS
- HMGB2: located in, ISS
- LOC101967926 (Oxytocin-neurophysin 1): located in, ISS
- CKM (Creatine kinase M-type): located in, ISS
- TGFB1: located in, ISS
- PNLIP (Pancreatic triacylglycerol lipase): located in, ISS
- CKB (Creatine kinase B-type): located in, ISS
- ACP3 (acid phosphatase): located in, ISS (part of cerebrospinal fluid; part of blood serum; part of seminal fluid)
- IGFBP2 (Insulin-like growth factor-binding protein 2): located in, ISS

filopodium (cellular component, GO:0030175)
- ACTA2: located in, ISS (part of mesenchymal stem cell)
- ACTG2: located in, ISS (part of mesenchymal stem cell)
- ACTC1: located in, ISS (part of mesenchymal stem cell)
- ACTA1: located in, ISS (part of mesenchymal stem cell)

focal adhesion (cellular component, GO:0005925)
- GSN (Gelsolin): colocalizes with, ISS
- ACTB: located in, ISS
- MYH9 (Myosin-9): colocalizes with, ISS
- ACTN1: located in, ISS

inner dense plaque of desmosome (cellular component, GO:0090637)
- ACTN1: located in, ISS

intracellular membrane-bounded organelle (cellular component, GO:0043231)
- HSPA5: located in, ISS

lamellipodium (cellular component, GO:0030027)
- ACTA2: located in, ISS (part of mesenchymal stem cell)
- ACTG2: located in, ISS (part of mesenchymal stem cell)
- ACTC1: located in, ISS (part of mesenchymal stem cell)
- ACTN1: located in, ISS
- ACTA1: located in, ISS (part of mesenchymal stem cell)

lateral plasma membrane (cellular component, GO:0016328)
- ACTN1: located in, ISS

lipid droplet (cellular component, GO:0005811)
- LIPE: located in, ISS

melanosome (cellular component, GO:0042470)
- HSPA5: located in, ISS

membrane (cellular component, GO:0016020)
- TGFBR1 (TGF-beta receptor type-1): located in, ISS
- GNA11 (Guanine nucleotide-binding protein subunit alpha): located in, ISS (part of retina; part of pineal body)
- GRK7 (Rhodopsin kinase GRK7): located in, ISS
- RPE65 (Retinoid isomerohydrolase): located in, ISS
- LIPE: located in, ISS
- GNAT1 (Guanine nucleotide-binding protein G(T) subunit alpha-1): located in, ISS (part of pinealocyte; part of pineal body)

midbody (cellular component, GO:0030496)
- FLCN: colocalizes with, ISS

mitochondrion (cellular component, GO:0005739)
- HSPA5: located in, ISS
- LIPE: located in, ISS PMID:15242332
- FOXO1: located in, ISS PMID:22510882

myosin filament (cellular component, GO:0032982)
- ACTG2: located in, ISS

nuclear membrane (cellular component, GO:0031965)
- SUMO1: located in, ISS

nuclear speck (cellular component, GO:0016607)
- SUMO1: located in, ISS

nuclear stress granule (cellular component, GO:0097165)
- SUMO1: located in, ISS

nucleus (cellular component, GO:0005634)
- MEGF8 (Multiple epidermal growth factor-like domains protein 8): located in, ISS (part of fibroblast)
- FABP4: located in, ISS
- TFE3: located in, ISS
- ACTR6 (Actin-related protein 6): located in, ISS
- ANGEL1: located in, ISS
- FLCN: located in, ISS
- SUMO1: located in, EXP PMID:16955077; located in, ISS
- HMGB2: located in, ISS
- NRF1 (Nuclear respiratory factor 1 NLS/DNA-binding dimerisation domain-containing protein): located in, ISS
- TGFB1: located in, ISS
- LIPE: located in, ISS PMID:15242332
- Q64F54 (Hypoxia-inducible factor 1-alpha): located in, ISS
- FOXO1: located in, ISS; located in, ISS PMID:22510882
- I3M249: located in, ISS
- Hsp90aa1: located in, ISS
- LOC101975245: located in, ISS
- PPARGC1A (PPARG coactivator 1 alpha): located in, ISS
- UBE2I: located in, ISS

outer dense plaque of desmosome (cellular component, GO:0090636)
- ACTN1: located in, ISS

perinuclear region of cytoplasm (cellular component, GO:0048471)
- EIF4E: located in, ISS
- ANGEL1: located in, ISS

photoreceptor inner segment (cellular component, GO:0001917)
- ARR3 (Arrestin-C): located in, ISS

photoreceptor outer segment (cellular component, GO:0001750)
- GNA11: located in, ISS (part of retina)

plasma membrane (cellular component, GO:0005886)
- FLCN: located in, ISS
- SUMO1: located in, ISS
- PRKCA (protein kinase C): located in, ISS
- ACTB: located in, ISS
- LIPE: located in, ISS
- ACP3: located in, ISS (part of growth cone; part of spinal cord; part of sensory neuron of dorsal root ganglion; part of pain receptor cell)

proteasome accessory complex (cellular component, GO:0022624)
- PSMC6 (26S proteasome regulatory subunit 10B): part of, ISS

protein-containing complex (cellular component, GO:0032991)
- CRTAP (Cartilage-associated protein): part of, ISS
- PPIB (Peptidyl-prolyl cis-trans isomerase): part of, ISS

proton-transporting ATP synthase complex (cellular component, GO:0045259)
- MT-ATP6 (ATP synthase F(0) complex subunit a): part of, ISS

ripoptosome (cellular component, GO:0097342)
- CASP8 (Caspase-8): part of, ISS

sarcolemma (cellular component, GO:0042383)
- ACTN1: located in, ISS

smooth muscle dense body (cellular component, GO:0030486)
- ACTN1: located in, ISS

stress fiber (cellular component, GO:0001725)
- ACTN1: located in, ISS

terminal web (cellular component, GO:1990357)
- ACTN1: located in, ISS

vesicle (cellular component, GO:0031982)
- IBSP: located in, ISS

vesicle membrane (cellular component, GO:0012506)
- ACP3: located in, ISS (part of growth cone; part of spinal cord; part of sensory neuron of dorsal root ganglion; part of pain receptor cell)

zonula adherens (cellular component, GO:0005915)
- ACTN1: located in, ISS

5'-nucleotidase activity (molecular function, GO:0008253)
- ACP3: enables, ISS

ATP hydrolysis activity (molecular function, GO:0016887)
- HSPA5: enables, ISS

DNA binding (molecular function, GO:0003677)
- HMGB2: enables, ISS
- PPARGC1A: enables, ISS

DNA binding, bending (molecular function, GO:0008301)
- Hmgb3 (High mobility group protein B3): enables, ISS
- HMGB2: enables, ISS

DNA-binding transcription activator activity, RNA polymerase II-specific (molecular function, GO:0001228)
- FOXO1: enables, ISS

DNA-binding transcription factor activity (molecular function, GO:0003700)
- FOXO1: enables, ISS

DNA-binding transcription factor binding (molecular function, GO:0140297)
- EIF4E: enables, ISS

RNA polymerase II cis-regulatory region sequence-specific DNA binding (molecular function, GO:0000978)
- NRF1: enables, ISS

acid phosphatase activity (molecular function, GO:0003993)
- ACP3: enables, ISS

all-trans-retinyl-ester hydrolase, 11-cis retinol forming activity (molecular function, GO:0052885)
- RPE65: enables, ISS

all-trans-retinyl-palmitate hydrolase, all-trans-retinol forming activity (molecular function, GO:0047376)
- PNLIP: enables, ISS
- LIPE: enables, ISS

alpha-actinin binding (molecular function, GO:0051393)
- ACTN1: enables, ISS

amyloid-beta binding (molecular function, GO:0001540)
- TGFB2: enables, ISS

calcium ion binding (molecular function, GO:0005509)
- TNNC1 (Troponin C, slow skeletal and cardiac muscles): enables, ISS

cardiolipin binding (molecular function, GO:1901612)
- RPE65: enables, ISS

chromatin DNA binding (molecular function, GO:0031490)
- PPARGC1A: enables, ISS

chromatin binding (molecular function, GO:0003682)
- FOXO1: enables, ISS PMID:22510882

cis-regulatory region sequence-specific DNA binding (molecular function, GO:0000987)
- HMGB2: enables, ISS

creatine kinase activity (molecular function, GO:0004111)
- CKM: enables, ISS
- CKB: enables, ISS

cysteine-type endopeptidase activity (molecular function, GO:0004197)
- CASP8: enables, ISS

diacylglycerol lipase activity (molecular function, GO:0120516)
- LIPE: enables, ISS

double-stranded DNA binding (molecular function, GO:0003690)
- HMGB2: enables, ISS

enzyme binding (molecular function, GO:0019899)
- EIF4E: enables, ISS

enzyme inhibitor activity (molecular function, GO:0004857)
- PDE6H (Retinal cone rhodopsin-sensitive cGMP 3',5'-cyclic phosphodiesterase subunit gamma): enables, ISS

eukaryotic initiation factor 4E binding (molecular function, GO:0008190)
- ANGEL1: enables, ISS
- Eif4ebp1: enables, ISS
- EIF4G1: enables, ISS

eukaryotic initiation factor 4G binding (molecular function, GO:0031370)
- EIF4E: enables, ISS

four-way junction DNA binding (molecular function, GO:0000400)
- Hmgb3: enables, ISS
- HMGB2: enables, ISS

identical protein binding (molecular function, GO:0042802)
- TGFB3: enables, ISS

lipoprotein lipase activity (molecular function, GO:0004465)
- LPL (Lipoprotein lipase): enables, ISS

long-chain fatty acid binding (molecular function, GO:0036041)
- FABP4: enables, ISS

long-chain fatty acid transmembrane transporter activity (molecular function, GO:0005324)
- FABP4: enables, ISS

lysophosphatidic acid phosphatase activity (molecular function, GO:0052642)
- ACP3: enables, ISS

monoacylglycerol lipase activity (molecular function, GO:0047372)
- LIPE: enables, ISS

non-sequence-specific DNA binding, bending (molecular function, GO:0044378)
- HMGB2: enables, ISS

peptidyl-prolyl cis-trans isomerase activity (molecular function, GO:0003755)
- PPIB: enables, ISS

phosphatase activity (molecular function, GO:0016791)
- ACP3: enables, ISS

phosphatidylcholine binding (molecular function, GO:0031210)
- RPE65: enables, ISS

phosphatidylinositol-4,5-bisphosphate phospholipase C activity (molecular function, GO:0004435)
- PLCB1 (1-phosphatidylinositol 4,5-bisphosphate phosphodiesterase): enables, ISS

phosphatidylserine binding (molecular function, GO:0001786)
- RPE65: enables, ISS

potassium channel regulator activity (molecular function, GO:0015459)
- SUMO1: enables, ISS

protein binding (molecular function, GO:0005515)
- CRTAP: enables, ISS
- TGFB1: enables, ISS
- PPIB: enables, ISS

protein domain specific binding (molecular function, GO:0019904)
- ANGEL1: enables, ISS

protein heterodimerization activity (molecular function, GO:0046982)
- Q64F54: enables, ISS

protein homodimerization activity (molecular function, GO:0042803)
- APOA1: enables, ISS
- TGFB2: enables, ISS
- NRF1: enables, ISS
- ACTN1: enables, ISS

protein kinase activity (molecular function, GO:0004672)
- RIPK3: enables, ISS (part of necroptotic signaling pathway)

protein phosphatase 2A binding (molecular function, GO:0051721)
- FOXO1: enables, ISS

protein serine/threonine kinase activity (molecular function, GO:0004674)
- RIPK3: enables, ISS

proton channel activity (molecular function, GO:0015252)
- MT-ATP6: enables, ISS

pyruvate dehydrogenase (acetyl-transferring) kinase activity (molecular function, GO:0004740)
- PDK4 ([Pyruvate dehydrogenase (acetyl-transferring)] kinase isozyme 4, mitochondrial): enables, ISS

rRNA primary transcript binding (molecular function, GO:0042134)
- LIPE: enables, ISS PMID:9582279

retinyl-palmitate esterase activity (molecular function, GO:0050253)
- LIPE: enables, ISS

rhodopsin kinase activity (molecular function, GO:0050254)
- GRK7: enables, ISS

sequence-specific DNA binding (molecular function, GO:0043565)
- FOXO1: enables, ISS

signaling receptor binding (molecular function, GO:0005102)
- TGFB2: enables, ISS

single-stranded DNA binding (molecular function, GO:0003697)
- HMGB2: enables, ISS

sterol ester esterase activity (molecular function, GO:0004771)
- LIPE: enables, ISS

supercoiled DNA binding (molecular function, GO:0097100)
- HMGB2: enables, ISS

thiamine phosphate phosphatase activity (molecular function, GO:0042131)
- ACP3: enables, ISS

transcription coactivator activity (molecular function, GO:0003713)
- PPARGC1A: enables, ISS

transcription coactivator binding (molecular function, GO:0001223)
- Q64F54: enables, ISS

transcription corepressor activity (molecular function, GO:0003714)
- HDAC3 (Histone deacetylase 3): enables, ISS

transforming growth factor beta binding (molecular function, GO:0050431)
- TGFBR1: enables, ISS
- TGFB3: enables, ISS

transforming growth factor beta receptor activity, type I (molecular function, GO:0005025)
- TGFBR1: enables, ISS

transforming growth factor beta receptor binding (molecular function, GO:0005160)
- TGFB2: enables, ISS

triacylglycerol lipase activity (molecular function, GO:0004806)
- PNLIP: enables, ISS
- LIPE: enables, ISS

type I transforming growth factor beta receptor binding (molecular function, GO:0034713)
- TGFB3: enables, ISS
- TGFB1: enables, ISS

type II transforming growth factor beta receptor binding (molecular function, GO:0005114)
- TGFB2: enables, ISS
- TGFB3: enables, ISS
- TGFB1: enables, ISS

type III transforming growth factor beta receptor binding (molecular function, GO:0034714)
- TGFB2: enables, ISS
- TGFB3: enables, ISS
- TGFB1: enables, ISS

ubiquitin protein ligase binding (molecular function, GO:0031625)
- SUMO1: enables, ISS

vinculin binding (molecular function, GO:0017166)
- ACTN1: enables, ISS

ATP biosynthetic process (biological process, GO:0006754)
- TGFB1: involved in, ISS

BMP signaling pathway (biological process, GO:0030509)
- MEGF8: involved in, ISS (results in morphogenesis of ophthalmic nerve)

DNA damage response (biological process, GO:0006974)
- FOXO1: involved in, ISS

DNA geometric change (biological process, GO:0032392)
- Hmgb3: involved in, ISS
- HMGB2: involved in, ISS

DNA topological change (biological process, GO:0006265)
- HMGB2: involved in, ISS

G protein-coupled acetylcholine receptor signaling pathway (biological process, GO:0007213)
- GNA11: involved in, ISS (occurs in pinealocyte)
- CHRM1 (Muscarinic acetylcholine receptor): involved in, ISS (occurs in pinealocyte)

T cell differentiation in thymus (biological process, GO:0033077)
- RIPK3: involved in, ISS

T cell homeostasis (biological process, GO:0043029)
- RIPK3: involved in, ISS

actin filament capping (biological process, GO:0051693)
- GSN: involved in, ISS

actin filament polymerization (biological process, GO:0030041)
- GSN: involved in, ISS

actin filament severing (biological process, GO:0051014)
- GSN: involved in, ISS

activin receptor signaling pathway (biological process, GO:0032924)
- TGFBR1: involved in, ISS

adenosine metabolic process (biological process, GO:0046085)
- ACP3: involved in, ISS

amyloid fibril formation (biological process, GO:1990000)
- RIPK3: involved in, ISS (happens during necroptotic process)

apoptotic process (biological process, GO:0006915)
- FOXO1: involved in, ISS
- CASP8: involved in, ISS

cardiac epithelial to mesenchymal transition (biological process, GO:0060317)
- TGFBR1: involved in, ISS
- TGFB2: involved in, ISS

cardiac muscle cell proliferation (biological process, GO:0060038)
- TGFB2: involved in, ISS

cardioblast differentiation (biological process, GO:0010002)
- TGFB2: involved in, ISS

cell adhesion (biological process, GO:0007155)
- IBSP: involved in, ISS

cell migration (biological process, GO:0016477)
- TGFB2: involved in, ISS

cell morphogenesis (biological process, GO:0000902)
- TGFB2: involved in, ISS

cell-cell junction assembly (biological process, GO:0007043)
- FLCN: involved in, ISS

cell-cell junction organization (biological process, GO:0045216)
- TGFB2: involved in, ISS
- TGFB3: involved in, ISS
- TGFB1: involved in, ISS

cellular response to cadmium ion (biological process, GO:0071276)
- SUMO1: involved in, ISS

cellular response to cold (biological process, GO:0070417)
- FOXO1: involved in, ISS PMID:22510882

cellular response to fatty acid (biological process, GO:0071398)
- PDK4: involved in, ISS

cellular response to growth factor stimulus (biological process, GO:0071363)
- IBSP: involved in, ISS

cellular response to heat (biological process, GO:0034605)
- SUMO1: involved in, ISS

cellular response to hyperoxia (biological process, GO:0071455)
- FOXO1: involved in, ISS

cellular response to nitric oxide (biological process, GO:0071732)
- FOXO1: involved in, ISS

cellular response to oxidative stress (biological process, GO:0034599)
- FOXO1: involved in, ISS
- PPARGC1A: involved in, ISS

cellular response to starvation (biological process, GO:0009267)
- FNIP1: involved in, ISS
- PDK4: involved in, ISS
- FOXO1: involved in, ISS PMID:22510882; involved in, ISS

cellular response to transforming growth factor beta stimulus (biological process, GO:0071560)
- TGFB1: involved in, ISS

chondrocyte differentiation (biological process, GO:0002062)
- TGFB1: involved in, ISS

circulatory system development (biological process, GO:0072359)
- CRB2 (Crumbs cell polarity complex component 2): involved in, ISS (happens during gastrulation)

collagen fibril organization (biological process, GO:0030199)
- TGFB2: involved in, ISS

defense response to Gram-negative bacterium (biological process, GO:0050829)
- HMGB2: involved in, ISS

defense response to Gram-positive bacterium (biological process, GO:0050830)
- HMGB2: involved in, ISS

detection of hypoxia (biological process, GO:0070483)
- TGFB3: involved in, ISS

determination of digestive tract left/right asymmetry (biological process, GO:0071907)
- MEGF8: involved in, ISS

determination of heart left/right asymmetry (biological process, GO:0061371)
- MEGF8: involved in, ISS

diacylglycerol catabolic process (biological process, GO:0046340)
- LIPE: involved in, ISS

embryonic digestive tract development (biological process, GO:0048566)
- TGFB2: involved in, ISS

embryonic heart tube left/right pattern formation (biological process, GO:0060971)
- MEGF8: involved in, ISS

embryonic heart tube morphogenesis (biological process, GO:0003143)
- MEGF8: involved in, ISS

embryonic limb morphogenesis (biological process, GO:0030326)
- MEGF8: involved in, ISS

embryonic skeletal system morphogenesis (biological process, GO:0048704)
- MEGF8: involved in, ISS

endochondral bone morphogenesis (biological process, GO:0060350)
- BMPR2 (Bone morphogenetic protein receptor type-2): involved in, ISS

endothelial cell activation (biological process, GO:0042118)
- TGFBR1: involved in, ISS

Organism: Ictidomys tridecemlineatus
